peptide lactyltransferase (CoA-dependent) activity
Rattus norvegicus, Gene Ontology annotations

Catalysis of the reaction: (L-lysyl-[protein] + lactoyl-CoA = CoA + H+ + N(6)-lactoyl-L-lysyl-[protein].

Identifier: GO:0120300
Parent terms: is a acyltransferase activity, transferring groups other than amino-acyl groups
Child terms with annotated genes: histone lactyltransferase (CoA-dependent) activity (1)
Aspect: molecular function
Evidence codes: IEA electronic annotation; ISO sequence orthology; ISS sequence or structural similarity

Genes annotated directly (3):
- Crebbp (CREB binding lysine acetyltransferase): enables, ISS; IEA; ISO
- Ep300 (EP300 lysine acetyltransferase): enables, ISO
- Kat5 (lysine acetyltransferase 5): enables, ISS; IEA; ISO
